Organism: Homo sapiens
Source: Enrichr library Rare Diseases GeneRIF ARCHS4 Predictions
Set type: genes associated with a disease
Resource: https://www.ncbi.nlm.nih.gov/gene/about-generif

Genes (199):
PTPRN2 CRYBA2 VWA5B2 RNF128 FXYD6-FXYD2 SSR4 MIA2 NAA20 RRAGD SLC2A13 GCH1 KCNK16 ENPP2 CFC1B PCSK2 ABCA5 SCG3 SEC11C IRF2BP2 PLCXD3 CHGB SAMD12 HADH FAM3B PCMTD1
INS SMIM24 MNX1 ERLN ZNF483 SLC7A2 UNC5CL GNAS GDA EPHX2 GCK RBP4 CPE ECHDC2 ENPP5 ANKS4B USH1C MAN1A1 GC RP11-407N17.3 SAR1B ABCC8 RPH3AL CBX6 HSD17B14
RGPD5 SLC7A8 RP11-385J1.3 CNTN4 MARVELD2 ADCYAP1 PTEN TMED6 NEUROD1 CYP4V2 FXYD2 CIROZ SLC16A12 CPEB4 RIN2 FAM76A TPD52 RASA4 TMEM61 CABP7 A1CF ENTPD3 THAP5 MAP3K2 N4BP2L2
PTPN3 GAS2 SUSD6 MLXIPL PBLD KCNK3 ICA1 WNT4 TBC1D24 ACVR1C HEPACAM2 SLC25A34 TMOD1 MYO3A CYSTM1 SHISAL2B PFKFB2 USP2 SEC22B SERPINA10 INSM1 R3HDM2 OPRD1 ISL1 RAB3B
SMIM22 ANXA7 TMED4 FAM174B SLC38A4 SYNE4 FFAR4 SCIN TTC39A EDN3 RFX6 CDC42SE2 ERO1B CLTRN BMP5 PHKG1 PEMT PARVB TTR ELAPOR1 KCNMB2 SYT14 TTC22 CD99 FNIP1
QPCT MOB1B SSTR3 DEPP1 TSPYL1 PTPRN TMEM176B ZDHHC2 CADPS PRXL2C TMEM176A SMPDL3A UNC80 ARFGEF3 GCG TMEM59 PIPOX DNAJC3 PRELID3B CHDH GPX3 G6PC2 NKX2-2 SCGN CFC1
NPTX2 MGAT4A RREB1 GCNT4 MAFA TM4SF4 LMBRD1 ANO5 RAB33B WSCD2 RCAN3 SNX29 GLRA1 SCGB2A1 GSTO2 RGN SLC30A8 YPEL2 MRLN RIMBP2 MAST3 TMEM37 IAPP PNPO SYNGR4
PDX1 UCN3 PON3 PARM1 ARHGAP1 CASR MAFB INS-IGF2 SYT7 SLC29A4 PATJ DYNLT3 SCG5 PCSK1 PDZK1 ACAT1 RAP1GAP2 ADAMTSL2 GOLT1A PAPSS2 PALS2 GAD2 ERICH5 CYP3A5

Gene set: Diabetes mellitus transient neonatal
